# Embryo Loss

Organism: Homo sapiens
Source: Harmonizome dataset DisGeNET Gene-Phenotype Associations
Set type: phenotype
Association: gene-phenotype associations curated from genetic association studies
Measurement: genetic association by data aggregation from genome-wide association and other genetic association studies

Genes (11):
GPX4, GRK2, IGF2, IL18, LCMT1, LIF, MAPK8, MAPK9, PARG, SLC31A1, UBE2N

Link: https://www.disgenet.org/browser/0/1/0/C0752351
